# relapse

Organism: Homo sapiens
Source: Harmonizome dataset GeneRIF Biological Term Annotations
Set type: biological term
Association: gene-biological term associations from literature-supported statements describing functions of genes
Measurement: association by literature curation

The recurrence of a disease after treatment (Experimental Factor Ontology, EFO_0004952)

Genes (301):
ABCB1 ABCC1 ABCG2 ABL1 ACE ACKR3 ACRBP ADAMTS13 ALCAM ALK APEX1 AQP4 AR ATG16L2 AZGP1 BAALC BCL11A BCL2 BCL2L12 BCR BDNF BECN1 BIRC5 BIRC7 BSG
C1QBP C3 C4A CACNA1E CAD CALCA CASP8 CASP8AP2 CAV1 CCL2 CCL3 CCL5 CCND1 CD19 CD247 CD274 CD276 CD34 CD38 CD44 CD8A CD96 CDK1 CDK2 CDKN1A
CDKN2A CDX1 CDX2 CDX4 CEACAM5 CEBPA CENPA CHI3L1 CLU COMT CREBBP CRHR1 CRLF2 CRP CSMD1 CTLA4 CTNNB1 CTSD CX3CR1 CXCL13 CXCL8 CXCR3 CXCR4 CYP2A6 DAOA
DIO2 DKK1 DNMT3A DNMT3B DRD2 EFNA1 EGF EGFR EMP3 ENO2 EPCAM EPOR ERBB2 ERBB4 ERCC1 ERCC2 ERG ESR1 ESR2 ETV6 EZH2 EZR FASLG FAT1 FCGR1A
FHIT FLT1 FLT3 FOXM1 FOXP3 GABRA2 GAS6 GATA1 GATA3 GATA4 GDF15 GGH GLI1 GNB3 GRIN2B GRM2 GRM3 GSTM1 GSTP1 GSTT1 HIF1A HLA-C HLA-DPB1 HLA-DQB1 HLA-E
HLA-G HPX HRAS HSP90AA1 HSPA8 HSPB1 HTR2A ICAM1 ID4 IDH1 IDH2 IFNB1 IFNG IGF1R IGF2BP3 IGFBP2 IGH IGHE IKZF1 IL10 IL12A IL13 IL15 IL17A IL18
IL2RA IL4 IL6 IRF4 ITGB1 ITPA JAK2 KDM1A KIR2DS1 KIR2DS5 KIT KLK14 KLK3 KLRB1 KRAS KRT19 LCK LDHA LEP LGR5 LRIG1 MAF MAP1LC3A MCAM MCL1
MDK MDM2 MGMT MIR10A MIR10B MIR126 MIR145 MIR185 MIR215 MIR296 MIR29C MIR30A MIR367 MIR410 MKI67 MME MMP13 MMP2 MMP9 MOG MS4A1 MSH2 MTHFR MUC16 MYC
MYCN NCAM1 NCOR1 NEU3 NFKB1 NFRKB NOD2 NOS3 NOTCH1 NOVA1 NPM1 NR3C1 NT5C2 NUCLEOLIN NUP214 OPRK1 P2RY8 PDCD1LG2 PDCD2 PDGFRA PEBP1 PGR PI3 PICK1 PIK3CA
PIK3CD PIK3CG PLAU PLAUR PML PON1 POU2AF1 PRAME PRKCH PRKCZ PROM1 PTEN PTGS2 PTP4A3 RAF1 RANBP2 RASSF1 RB1 REG4 RELA RFC1 RUNX1 S100A1 S100A12 S100A2
S100A9 S100B SDC1 SELE SELL SERPINE1 SIGLEC7 SLC6A4 SMAD7 SOCS3 SOD2 SRRT ST2 STAT1 STAT3 STAT5B STC1 STK11 SWAP70 SYK SYNM TBL1XR1 TERC TERT TET2
TFF1 TFF3 TG TGFB1 TGFBR2 TGM2 TLR4 TNC TNF TNFRSF1B TOP2A TP53 TPMT TRAF2 TRPC3 TYMS VCAN VEGFA WFDC2 WNT5A WT1 WWC1 XPC YBX1 ZAP70
ZNF652
